Organism: Rattus norvegicus
Source: Gene Ontology annotations
Aspect: molecular function
Evidence codes: IEA electronic annotation; ISO sequence orthology

Genes annotated directly (1):
- Smad3 (SMAD family member 3): enables, IEA; ISO

GO term: nuclear mineralocorticoid receptor binding
Binding to a nuclear mineralocorticoid receptor.
Identifier: GO:0031962
Parent terms: is a nuclear receptor binding
